Organism: Homo sapiens
Source: Enrichr library lncHUB lncRNA Co-Expression
Set type: genes whose expression correlates most with the named gene across public RNA-seq samples
Resource: https://amp.pharm.mssm.edu/lnchub/

Genes (100):
- KRTAP5-1 (keratin associated protein 5-1)
- TP53I13 (tumor protein p53 inducible protein 13)
- ABHD14A (abhydrolase domain containing 14A)
- BAIAP2L2 (BAR/IMD domain containing adaptor protein 2 like 2)
- PGAP3 (post-GPI attachment to proteins phospholipase 3)
- NOL4L (nucleolar protein 4 like)
- KRT39 (keratin 39)
- KRT23 (keratin 23)
- CACFD1 (calcium channel flower domain containing 1)
- LMF1 (lipase maturation factor 1)
- MRPL23 (mitochondrial ribosomal protein L23)
- ANTKMT (adenine nucleotide translocase lysine methyltransferase)
- RILP (Rab interacting lysosomal protein)
- CDC6 (cell division cycle 6)
- FCGRT (Fc gamma receptor and transporter)
- DGAT1 (diacylglycerol O-acyltransferase 1)
- RRAS (RAS related)
- GJD3 (gap junction protein delta 3)
- ACBD4 (acyl-CoA binding domain containing 4)
- TRIOBP (TRIO and F-actin binding protein)
- NICOL1 (NELL2 interacting cell ontogeny regulator 1)
- EXD3 (exonuclease 3'-5' domain containing 3)
- RFNG (RFNG O-fucosylpeptide 3-beta-N-acetylglucosaminyltransferase)
- FHIP1B (FHF complex subunit HOOK interacting protein 1B)
- ALKBH7 (alkB homolog 7, RNA demethylase)
- TMEM160 (transmembrane protein 160)
- MSRB2 (methionine sulfoxide reductase B2)
- SIGIRR (single Ig and TIR domain containing)
- DHRS12 (dehydrogenase/reductase 12)
- WIPF2 (WAS/WASL interacting protein family member 2)
- DUSP8 (dual specificity phosphatase 8)
- KRTAP4-16 (keratin associated protein 4-16)
- TMEM115 (transmembrane protein 115)
- KRTAP3-1 (keratin associated protein 3-1)
- EFNA2 (ephrin A2)
- FBXL15 (F-box and leucine rich repeat protein 15)
- SCRN2 (secernin 2)
- SCAND1 (SCAN domain containing 1)
- BBC3 (BCL2 binding component 3)
- MED16 (mediator complex subunit 16)
- CHMP6 (charged multivesicular body protein 6)
- MAP3K11 (mitogen-activated protein kinase kinase kinase 11)
- ZFAND2B (zinc finger AN1-type containing 2B)
- GALE (UDP-galactose-4-epimerase)
- ABHD14B (abhydrolase domain containing 14B)
- MMP15 (matrix metallopeptidase 15)
- PEX11G (peroxisomal biogenesis factor 11 gamma)
- MRPL57 (mitochondrial ribosomal protein L57)
- DHRS11 (dehydrogenase/reductase 11)
- RARA (retinoic acid receptor alpha)
- DNAJC30 (DnaJ heat shock protein family (Hsp40) member C30)
- GHDC (GH3 domain containing)
- MOSPD3 (motile sperm domain containing 3)
- BRI3 (brain protein I3)
- AGPAT2 (1-acylglycerol-3-phosphate O-acyltransferase 2)
- CISD3 (CDGSH iron sulfur domain 3)
- NAGLU (N-acetyl-alpha-glucosaminidase)
- UBALD1 (UBA like domain containing 1)
- TMUB1 (transmembrane and ubiquitin like domain containing 1)
- PHLDA2 (pleckstrin homology like domain family A member 2)
- MGAT4B (alpha-1,3-mannosyl-glycoprotein 4-beta-N-acetylglucosaminyltransferase B)
- PHETA1 (PH domain containing endocytic trafficking adaptor 1)
- CAPN10 (calpain 10)
- ATP5F1D (ATP synthase F1 subunit delta)
- SPATA2L (spermatogenesis associated 2 like)
- PRR15 (proline rich 15)
- ABHD16B (abhydrolase domain containing 16B)
- PPDPF (pancreatic progenitor cell differentiation and proliferation factor)
- CHCHD5 (coiled-coil-helix-coiled-coil-helix domain containing 5)
- MPG (N-methylpurine DNA glycosylase)
- SMIM1 (small integral membrane protein 1 (Vel blood group))
- OSBPL7 (oxysterol binding protein like 7)
- PEX16 (peroxisomal biogenesis factor 16)
- MPST (mercaptopyruvate sulfurtransferase)
- NDUFAF3 (NADH:ubiquinone oxidoreductase complex assembly factor 3)
- RNPEPL1 (arginyl aminopeptidase like 1)
- SLC67A1-AS (SLC67A1 antisense RNA)
- GRB7 (growth factor receptor bound protein 7)
- ZNF524 (zinc finger protein 524)
- MIEN1 (migration and invasion enhancer 1)
- TMEM98 (transmembrane protein 98)
- UFSP1 (UFM1 specific peptidase 1)
- FCSK (fucose kinase)
- MACROD1 (mono-ADP ribosylhydrolase 1)
- KRT40 (keratin 40)
- ZNHIT1 (zinc finger HIT-type containing 1)
- MGRN1 (mahogunin ring finger 1)
- SLC12A9 (solute carrier family 12 member 9)
- TMEM150A (transmembrane protein 150A)
- FIS1 (fission, mitochondrial 1)
- P3H4 (prolyl 3-hydroxylase family member 4 (inactive))
- ZNF688 (zinc finger protein 688)
- SLC67A1 (solute carrier family 67 member 1)
- TPGS1 (tubulin polyglutamylase complex subunit 1)
- ZNF444 (zinc finger protein 444)
- PPP1R35 (protein phosphatase 1 regulatory subunit 35)
- JUND (JunD proto-oncogene, AP-1 transcription factor subunit)
- FKBP10 (FKBP prolyl isomerase 10)
- MOGAT3 (monoacylglycerol O-acyltransferase 3)
- TMEM219 (transmembrane protein 219)

Gene set: RARA-AS1
